Organism: Homo sapiens
Source: DisGeNET, all sources
Class: Neoplastic Process

Score below 0.1, mostly text-mined (34):
BRAF TP53 IDH1 VEGFA GLS2 KIAA1549 ACTB CA9 CD44 CDK4 CDKN1A CDKN1B VCAN EPO FN1 GAPDH HGF HIF1A TNC IDH2 LGALS1 MGMT PTGDS RBM3 CCL2
SPP1 VIM HMGA2 CIB1 ATF5 SLC12A9 MACC1 POTEF LOC110806263

Disease: Astrocytoma, low grade
UMLS: C1314694
